Set: GOBP_POSITIVE_REGULATION_OF_INTRACELLULAR_PROTEIN_TRANSPORT
Species: Mus musculus
Database: MSigDB 2026.2.Mm, GO biological process
Description: positive regulation of intracellular protein transport
Exact source: GO:0090316

Members (103):
Tnfrsf1a Ctdspl2 Wipf1 Sfn Tpr Rbm22 Ifng Cdh1 Hsp90aa1 Pdcd10 Ran Mllt6 Ice1 1700009N14Rik Zdhhc2 Prkd1 Ppm1a Tardbp Gas6 Ergic3 Plk3 Rasl2-9 Ep300 Akap5 Zfand1
Zpr1 Xbp1 Kif5b Dctn1 Fam170a Cdk1 Cep290 Ptpn22 Lep Uaca Tenm1 Nutf2 Ubr5 Camk1 Ptpn5 Oaz2 Commd1 Ripor1 Anp32b Rufy3 Prpf4b Ywhae Gli3 Hyal2 Prkcd
Zc3h12a Pik3r1 Mapk1 Prkaca Il6 Trim28 Rab29 Xpo4 Ipo5 Chrm1 Cdc42 Flna Tek Gper1 Asph Pcnt Oaz1 Prkcq Mdm2 Oaz3 Chp2 Brca1 Jak2 Ect2 Gsk3b
Hdac3 B3gat3 Kif20b Mavs Camk4 Bag3 Pik3r2 Kif3a Sirt6 Psen1 Ptgs2 Pcm1 Cep131 Efcab7 Tgfb1 Zic1 Shh Rapgef3 Prr5l Dmap1 Smo Hcls1 Akt1 Vamp2 Jup
Mapk14 Hsp90ab1 Emd
